Organism: Candida albicans SC5314
Source: Gene Ontology annotations
Aspect: molecular function
Evidence codes: IBA biological aspect of ancestor; IEA electronic annotation; IPI physical interaction; ISS sequence or structural similarity

Genes annotated directly (2):
- YRB1 (Ran GTPase-binding protein): enables, ISS PMID:11447597
- SEC15 (Rab GTPase-binding exocyst subunit): enables, IPI with CGD:CAL0000199219 PMID:27225289

Genes annotated directly: enables, IEA (12):
- MTR10 (Mtr10p)
- BNI1 (formin)
- CAALFM_C112350WA (exosome catalytic subunit)
- BNR1 (Bnr1p)
- CAALFM_C107690CA (importin-alpha export receptor)
- RGA2 (Rga2p)
- CRM1 (exportin)
- CAALFM_C102240WA (karyopherin beta)
- CAALFM_C202720WA (uncharacterized protein)
- NMD5 (Nmd5p)
- CAALFM_C700340CA (uncharacterized protein)
- KAP120 (Kap120p)

Genes annotated directly: enables, IBA (7):
CAALFM_C205800CA, CAALFM_C601380CA, DCK1, DCK2, RNA1, VAM6, VPS9

GO term: small GTPase binding
Binding to a small monomeric GTPase.
Identifier: GO:0031267
Parent terms: is a GTPase binding
